Organism: Homo sapiens
Source: ChEA3 tissue library, pancreas
Content: genes co-expressed with the factor in samples of this tissue

Co-expressed genes (300):
TMEM178B, CSRNP3, MTMR7, ENAM, ELAPOR1, HS6ST3, RAB3C, STXBP1, FRRS1L, ST8SIA3, ENPP2, HTR1F, UNC79, GRIA3, EPB41L3, NLGN1, PDE3B, CYP4V2, NMNAT2, TMOD2, CACNA1D, SEPTIN3, CACNA2D2, NOL4, FAR2P2,
PAK3, CHST9, ESRRG, NRCAM, GNAI1, APC, SLC25A53, ST18, SCN3B, KLHL42, MYO3A, NRXN1, PLPPR4, PARM1, ARFGEF3, KIAA0319, FGF12, MAPK10, KCND3, NFASC, CREB3L2, TMEM236, RTN1, RGS7, GALNT13,
PCSK2, CACNB2, CLOCK, FMN2, MAP3K15, LONRF2, ANKH, SNAP91, PCDHA5, RCAN3, GABRB3, SYN1, AKAP11, PEG3, SLC4A10, A1CF, PBX3, DACH1, INA, PAPPA2, CEP126, GCH1, SEMA5A, ARMCX4, SLC7A2,
CERKL, SESN1, CTA-246H3.8, FAP, SLC7A8, PLCXD3, RAB3B, RNF180, GRIK2, NAV1, ADGRG2, TMED8, MAP2, RASGRF1, PRLR, KCNJ6, GRIA2, PDE8B, LINGO2, RCAN2, PAX6, SOX5, VWA5A, SLC16A9, CNTN1,
CNTN4, IQSEC3, SNX29, ATP9A, KCNMA1, SCG3, PDK3, LRRC4, KL, MARK1, RNF150, VSTM2A, ASTN1, SLC6A4, GPR75, GNAO1, KCNC1, KCNIP1, WDFY3, FOXP2, KSR2, MIA2, PCDH17, UNC13A, MAGI2,
MLIP, IDS, ENPP1, AP3B2, TBC1D30, PCLO, SMARCA2, JAKMIP2, ELL2, GPRASP3, SERTM1, NBEA, SGPP2, ETV1, UBR3, ACVR1C, FRY, PRKCE, KIF5A, ABLIM1, CTXND1, ADCY1, DSCAM, PLCE1, SCG2,
DCAF10, ARHGEF9, NR3C2, ADGRG5, NCAM1, ZSWIM5, HCFC2, SEMA6D, FOXO1, SLC38A4, GGA2, CLSTN2, RAB3GAP2, FNDC3A, CPNE4, CPEB3, SLC4A8, EPM2AIP1, SH3GL2, MBOAT4, CERS6, UCN3, FAM167A, PDE4DIP, SERPINA10,
PCDHB4, SIK2, SSR1, FAM135A, LRRTM2, RALGPS1, ITPR1, KIF5C, STXBP5L, SEC24D, GAD2, SLC7A14, TIAM1, SIK3, RP11-407N17.3, SLC16A12, PIAS1, MEIS2, RALGAPA1, PREPL, STK32A, GRK3, STXBP6, VPS37A, KCNB2,
AC026369.1, DNAJC6, TXNDC11, FITM2, RAPGEF4, B3GALT2, DZIP3, TNR, NAP1L5, GALNT8, SGSM1, CADPS, ETFDH, MUC13, KIF3A, PDZD2, SAR1B, PCDHGA2, DIRAS2, HMGCLL1, TMEM196, CALM1, LIG4, ZFP3, PEG10,
SYNJ1, NYAP2, KCNMB2, MYT1, ZNF280B, NPAS3, TRIM2, BACE1, SLC30A8, HOOK1, AKAP6, TMX4, SNAP25, MIGA1, GNG4, SEMA3E, HYDIN2, DOCK3, TOX, MYO5A, CHRNB2, STXBP5, TTC8, FAM135B, GDAP1,
CD46, PLAGL1, KIF21A, HEPACAM2, TMCC3, CLIP3, BRAF, PAPSS2, GPR119, APH1B, KIF13A, UBE2QL1, SNURF, TMEM200A, COG6, MEI4, SLC8A2, PJA2, MOB1B, PHYHIPL, WDR7, PPP4R4, TTC3, TNKS, SETBP1,
USP34, IMPA1P1, ICA1L, KCNAB1, C1QTNF3-AMACR, GPR158, NEXMIF, AMMECR1LP1, DLG2, AFF4, TCEAL2, GPX3, POU6F2, MYO16, RGPD6, ATP6V0A1, RAB3IP, RORB, ZHX1, SDK1, PAFAH1B1, SYT11, BSN, ALDH1A1, BLTP1

Transcription factor: PGR (progesterone receptor)
